# enucleation

Organism: Mus musculus
Source: Gene Ontology annotations
Aspect: biological process
Evidence codes: IMP mutant phenotype

The process in which nucleated precursor cells lose their nucleus.

Genes annotated directly (4):
- Bin1 (bridging integrator 1): acts upstream of or within, IMP PMID:37042948
- Dnm1 (dynamin 1): acts upstream of or within, IMP PMID:37042948
- Ehbp1l1 (EH domain binding protein 1-like 1): acts upstream of or within, IMP PMID:37042948
- Rab10 (RAB10, member RAS oncogene family): acts upstream of or within, IMP PMID:37042948

Further genes annotated to more specific terms (7):
Plek2 Rac1 Nemp1 Rac2 Hdac6 Diaph3 Bloodlinc

Identifier: GO:0090601
Parent terms: is a cellular component disassembly
Child terms with annotated genes: erythrocyte enucleation (7)
